Organism: Homo sapiens
Source: miEAA, miRTarBase mature

microRNAs (1):
- hsa-miR-335-5p

microRNA set: DHH
